Mowat-Wilson syndrome
Caenorhabditis elegans, Alliance of Genome Resources disease annotations

A syndrome characterized by distinctive facial features, intellectual disability, delayed development, Hirschsprung disease and has material basis in de novo heterozygous mutation in the ZEB2 gene on chromosome 2q22.

Identifier: DOID:0060485
Synonyms: Hirschsprung disease mental retardation syndrome; microcephaly, mental retardation, and distinct facial featrues, with or without Hirschprung disease; microcephaly, mental retardation, and distinct facial features, with or without Hirschsprung disease; MOWS; ZEB2-RELATED CONDITION
Parent terms: is a autosomal dominant disease; is a Hirschsprung's disease; is a intellectual disability; is a microcephaly; is a syndrome; is a Facies
Evidence codes: IEA electronic annotation

Associated genes (1):
- zag-1 (Zinc finger E-box-binding homeobox protein zag-1): implicated via orthology, IEA based on ZEB2 (Hsa), Zeb2 (Mmu)
